cyclin D2-CDK6 complex (GO:0097132)
Mus musculus, miEAA, GO Annotations indirect mature

microRNAs (3):
mmu-miR-107-3p mmu-miR-195a-5p mmu-miR-34b-5p
